Organism: Dictyostelium discoideum
Source: Gene Ontology annotations
Aspect: molecular function
Evidence codes: IBA biological aspect of ancestor; IEA electronic annotation

Genes annotated directly (1):
- DDB_G0283293 (hypothetical protein): enables, IEA; IBA

GO term: L-glutamate gamma-semialdehyde dehydrogenase (NAD+) activity
L-glutamate 5-semialdehyde + NAD+ + H2O = L-glutamate + NADH + 2 H+.
Identifier: GO:0003842
Parent terms: is a aldehyde dehydrogenase (NAD+) activity
